diabetes mellitus, transient neonatal, 3
Homo sapiens, GenCC gene-disease validity submissions

Identifier: MONDO:0012522

Genes (1):
- KCNJ11 (potassium inwardly rectifying channel subfamily J member 11): strong (autosomal dominant, Genomics England PanelApp); limited (autosomal dominant, Labcorp Genetics (formerly Invitae)) PMID:9867219 PMID:11318841; definitive (autosomal dominant, G2P) PMID:8923010; strong (autosomal dominant, PanelApp Australia) PMID:11395395 PMID:18250167
